# paroxysmal nonkinesigenic dyskinesia 3

Organism: Mus musculus
Source: Alliance of Genome Resources disease annotations
Evidence codes: IEA electronic annotation

A dystonia characterized by epilepsy and attacks of dystonic or choreathetotic movements, which may coexist or occur singly, that has material basis in heterozygous mutation in the KCNMA1 gene on chromosome 10q22.

Associated genes (2):
- Kcnu1 (potassium channel, subfamily U, member 1): implicated via orthology, IEA based on slo (Dme)
- Kcnma1 (potassium large conductance calcium-activated channel, subfamily M, alpha member 1): implicated via orthology, IEA based on KCNMA1 (Hsa), slo (Dme)

Identifier: DOID:0070442
Synonyms: generalized epilepsy and paroxysmal dyskinesia; GENERALIZED EPILEPSY-PAROXYSMAL DYSKINESIA SYNDROME; generalized epilepsy with paroxysmal dyskinesia; GEPD; paroxysmal nonkinesigenic dyskinesia 3 with or without generalized epilepsy; PNKD3
Parent terms: is a autosomal dominant disease; is a choreatic disease; is a generalized epilepsy; is a dystonia
